Organism: Aspergillus nidulans FGSC A4
Source: Gene Ontology annotations
Aspect: cellular component
Evidence codes: IEA electronic annotation

Genes annotated directly (1):
- ANIA_06732 (putative cytokinesis EF-hand protein Cdc4): is active in, IEA

GO term: medial cortical node
A component of the cell division site that contains the mid1, cdr2, wee1, klp8, and blt1 proteins, and is involved in contractile ring localization. Medial cortical node complexes appear as cortical dots in the middle of the cell during interphase, and function to recruit other ring components in early mitosis.
Identifier: GO:0071341
Synonyms: mid1p medial cortical dot; midsome
Parent terms: is a cellular anatomical structure; part of medial cortex
